5'-adenylyl sulfate transmembrane transport
Macaca mulatta, Gene Ontology annotations

The process in which 5'-adenylyl sulfate is transported across a membrane.

Identifier: GO:1902558
Synonyms: adenosine 5'-phosphosulfate transmembrane transport
Parent terms: is a purine ribonucleotide transport; is a adenine nucleotide transport; is a sulfur compound transport; is a purine-containing compound transmembrane transport; is a nucleotide transmembrane transport
Aspect: biological process
Evidence codes: IEA electronic annotation

Genes annotated directly (2):
- SLC35B3 (solute carrier family 35 member B3): involved in, IEA
- SLC35B2 (solute carrier family 35 member B2): involved in, IEA
